# ZNF736 (zinc finger protein 736)

Organism: Homo sapiens
Source: ChEA3 tissue library, all tissues
Content: genes co-expressed with the factor in samples of this tissue

Co-expressed genes (300):
OVCH1, RP11-420A21.1, ZNF781, CTD-2623N2.3, RP11-383G10.1, RP11-133L14.2, RP11-90O23.1, ASCL4, GS1-124K5.7, HTR4, OTUD7B, FGD6, SNAPC5P1, ZNF37CP, RP11-700F16.2, HERC2P7, RP11-252A24.8, CLPSL2, RPL21P13, POTEC, HTN3, CTC-360J11.4, FCRL5, AC060834.2, ZFP30,
FAM185BP, CIPC, RPL21P122, SUCLG2P4, TIGD1, PSMD12, SRD5A1, SLC9D1, SUMO4, HPSE, C19orf67, TTLL13, CFAP77, RP11-749H20.3, SULT1B1, KCNJ14, SLC22A16, NKAP, NDUFA5, FRK, ZNF37BP, EPPIN, RP11-453N18.1, FAM111B, RP13-228J13.6,
TEX35, HTRA4, SPATA6L, AP002962.1, ANKRD36BP2, DPF3, FBXO15, OR7D2, EFCAB6, SCART1, MED23, NPIPA2, CCDC169, INTU, EIF1AD, ASPA, ZNF425, MIPOL1, ZC3H11D, TMEM182, CFAP69, RP11-47I22.4, APOL6, ATP9B, SEL1L2,
CARINH, VAV3, AL354822.1, CTXND1, CLN5, ZSCAN30, DDHD1, CTD-2006C1.10, ASB3, TMC2, SPATA2P1, USP9YP4, IGFL4, AC016582.2, HTN1, CEP78, KCNV1, NXNL2, EYS, EEF1B2P3, ASB4, CCDC122, LNP1, GLIPR1L2, COL24A1,
FAM13A, CLEC1B, LY6G6F, PFN1P2, TAFA4, RP11-578F21.3, NR1I3, BMS1P17, CPN2, CCDC125, XAF1, TMED8, ADAM32, LDHAL6CP, RP11-680E19.1, SZT2, MYLK3, CTD-2186M15.1, DYNAP, FAM241A, EPS15P1, ZNF471, ZNF37A, ATP11A, NSA2,
RPAP2, TOGARAM2, TEX9, ANGEL2, ARMC8, MAPRE2, RP11-176H8.1, KIAA0825, UVSSA, B4GALNT2, SETMAR, AL023806.1, ALG10, ERVW-1, REL, ITGAD, ZNF280D, GOLGA2P11, APOL4, PTPRVP, GDF5-AS1, TRAPPC3L, TCAF2, RP11-690G19.4, FAM228B,
KYNU, PTPN14, ANKLE1, OLA1P3, KCNE4, RP11-286N22.8, ALPK1, CSTL1, SFT2D2, ZNF224, CYP2U1, HELB, NOX5, NOPCHAP1, CYB5R4, RBM7, PDCD6IPP2, ASTN2, XRCC2, HERC1, AC024560.3, AGBL4, TMEM212, DNAJC10, RP11-562I5.2,
AFF3, BLOC1S6, EEF1DP3, ISM2, TPK1, DPY19L2P2, KIAA1328, SPTLC3, GABRR1, SMG1, IL12RB2, EFCAB3, MTRFR, ZNF670-ZNF695, RP13-726E6.2, PIBF1, TXNDC12, ATP10B, ADAMTSL3, USP34, REV3L, AP000705.8, RP11-437B10.1, WDPCP, SPEF2,
RP5-1063M23.3, DIPK2B, WHAMMP3, POLR1HASP, RP11-455G16.1, NEDD4, MMS22L, HHAT, SHISA9, PRDM7, EFHC1, RP11-153M7.3, POU5F2, RP11-693N9.2, TTC7B, PUS7L, CYB5R5, TBC1D1, CYP46A1, USP15, NUP133, REST, NOTCH2NLA, UTP25, ACOT11,
WTIP, POC1B, TCTN1, FER, CFLAR, REXO1L1P, IL1RAP, ARFGEF1, RNF17, PHACTR3, FBXO25, ITPRID1, RP11-536C10.3, AKR1B15, RP5-1198O20.5, GALNTL5, HLA-DQA1, SHPRH, MYCBP2, ANKRD26P1, SPN, GOLGA2P5, RP11-397E7.1, MCTP2, IGHVII-23-1,
DSPP, CTD-2554C21.2, CROT, TTC34, TPH2, PMCHL1, SPATA31G1, EPB41L4A, FSIP2, MORC4, FCGR2B, CCDC144BP, SLC4A1AP, ULBP1, FGF13, TMEM45A, NANOGP1, RP11-124L9.2, CTH, RPL37, VPS13C, USH2A, N4BP2L2, LINC02898, BACH2,
GSTO2, ZNF780A, TMEM62, PGBD2, PCDHA4, CCDC144A, NFX1, CYSLTR1, C15orf61, OTUD6A, ATXN3, TOP2B, PCSK5, LINC00680, TRIM4, USP32P1, MYORG, PIK3CG, SMG1P1, SHC4, ROCK1P1, KCTD18, CHMP1B2P, ARHGAP28, BLTP1
